GO term: valyl-tRNA aminoacylation
Species: Bos taurus
Database: Gene Ontology annotations
Description: The process of coupling valine to valyl-tRNA, catalyzed by valyl-tRNA synthetase. The valyl-tRNA synthetase is a class-I synthetase. The activated amino acid is transferred to the 2'-OH group of a valine-accetping tRNA. The 2'-O-aminoacyl-tRNA will ultimately migrate to the 3' position via transesterification.
Identifier: GO:0006438
Parent terms: is a tRNA aminoacylation for protein translation
Aspect: biological process
Evidence codes: IBA biological aspect of ancestor; IEA electronic annotation

Genes annotated directly (2):
- VARS2 (valyl-tRNA synthetase 2, mitochondrial): involved in, IEA; IBA
- VARS1 (valyl-tRNA synthetase 1): involved in, IEA; IBA
